Set: very-low-density lipoprotein particle
Species: Homo sapiens
Database: Harmonizome dataset GO Cellular Component Annotations 2025
Description: A triglyceride-rich lipoprotein particle that is typically composed of APOB100, APOE and APOCs and has a density of about 1.006 g/ml and a diameter of between 20-80 nm. It is found in blood and transports endogenous products (newly synthesized cholesterol and triglycerides) from the liver. (Gene Ontology, GO_0034361)
Link: http://amigo.geneontology.org/amigo/term/GO:0034361
Set type: cellular component
Association: gene-cellular component associations from curated gene annotations
Measurement: association by literature curation

Genes (16):
- APOB (apolipoprotein B)
- APOC4 (apolipoprotein C4)
- APOA2 (apolipoprotein A2)
- APOC1 (apolipoprotein C1)
- PCYOX1 (prenylcysteine oxidase 1)
- SELENOS (selenoprotein S)
- APP (amyloid beta precursor protein)
- APOH (apolipoprotein H)
- APOA5 (apolipoprotein A5)
- APOC3 (apolipoprotein C3)
- APOA1 (apolipoprotein A1)
- APOL1 (apolipoprotein L1)
- APOC2 (apolipoprotein C2)
- APOE (apolipoprotein E)
- APOA4 (apolipoprotein A4)
- APOM (apolipoprotein M)
